Gene set: TG(20:1(11Z)/20:1(11Z)/18:4(6Z,9Z,12Z,15Z))
Species: Homo sapiens
Database: Harmonizome dataset HMDB Metabolites of Enzymes
Link: http://www.hmdb.ca/metabolites/HMDB50522
Set type: metabolite
Association: protein-metabolite associations by manual literature curation
Measurement: association by literature curation

Genes (34):
APOA1 APOA4 APOA5 APOB APOC3 APOE CD36 CEL CES1 CETP CPT1A CPT1B CPT2 DGAT1 DGAT2 LIPA LIPC LIPE LIPF LIPG LPL MGLL MOGAT1 MOGAT2 MOGAT3
MTTP P4HB PLB1 PNLIP PNLIPRP1 PNLIPRP2 PNPLA3 PNPLA4 SLC27A1
